# anterior commissure morphogenesis

Organism: Danio rerio
Source: FishEnrichr library Phenotype GeneRIF
Set type: genes linked to the term through PubMed papers that mention both

Genes (11):
- slit3 (slit homolog 3 (Drosophila))
- shha (sonic hedgehog signaling molecule a)
- prune2 (prune homolog 2 with BCH domain)
- dcc (DCC netrin 1 receptor)
- sema3d (sema domain, immunoglobulin domain (Ig), short basic domain, secreted, (semaphorin) 3D)
- fzd3a (frizzled class receptor 3a)
- ntn5 (netrin 5)
- slit2 (slit homolog 2 (Drosophila))
- slit1a (slit homolog 1a (Drosophila))
- robo2 (roundabout, axon guidance receptor, homolog 2 (Drosophila))
- rln1 (relaxin 1)
